Organism: Homo sapiens
Source: Gene Ontology annotations
Aspect: biological process
Evidence codes: IDA direct assay; IEA electronic annotation; IMP mutant phenotype; ISS sequence or structural similarity; TAS traceable author statement

Genes annotated directly (10):
- PDE3B (phosphodiesterase 3B): involved in, TAS PMID:17884339; IEA
- MRAP2 (melanocortin 2 receptor accessory protein 2): involved in, IDA PMID:19329486
- ASIP (agouti signaling protein): involved in, ISS; IEA
- APLP1 (amyloid beta precursor like protein 1): involved in, IDA PMID:16531006
- PDE2A (phosphodiesterase 2A): involved in, IMP PMID:19252089
- MGRN1 (mahogunin ring finger 1): involved in, IDA PMID:19737927
- PDE4D (phosphodiesterase 4D): involved in, IMP PMID:19252089; IDA PMID:20819076
- AGRP (agouti related neuropeptide): involved in, IDA (part of positive regulation of appetite) PMID:15927146; IDA (part of regulation of feeding behavior) PMID:9311920
- MRAP (melanocortin 2 receptor accessory protein): involved in, IDA PMID:19329486
- PDE3A (phosphodiesterase 3A): involved in, IMP PMID:19252089; IEA

Further genes annotated to more specific terms (4):
- ATP2B4 (ATPase plasma membrane Ca2+ transporting 4)
- CRTC3 (CREB regulated transcription coactivator 3)
- GNAI2 (G protein subunit alpha i2)
- PDE4B (phosphodiesterase 4B)

GO term: negative regulation of adenylate cyclase-activating G protein-coupled receptor signaling pathway
Any process that stops, prevents or reduces the frequency, rate or extent of an adenylate cyclase-activating G protein-coupled receptor signaling pathway.
Identifier: GO:0106072
Synonyms: negative regulation of adenylate cyclase-activating G-protein coupled receptor signaling pathway
Parent terms: is a negative regulation of G protein-coupled receptor signaling pathway; is a regulation of adenylate cyclase-activating G protein-coupled receptor signaling pathway
Regulates: negatively regulates adenylate cyclase-activating G protein-coupled receptor signaling pathway
Child terms with annotated genes: negative regulation of adenylate cyclase-activating adrenergic receptor signaling pathway (4)
